# EPC1

Organism: Homo sapiens
Source: miEAA, NPInter mature

microRNAs (44):
- hsa-miR-139-3p
- hsa-miR-15b-5p
- hsa-miR-6835-3p
- hsa-miR-144-3p
- hsa-miR-423-5p
- hsa-miR-106b-3p
- hsa-miR-335-3p
- hsa-miR-195-3p
- hsa-miR-16-1-3p
- hsa-miR-1271-3p
- hsa-miR-375-3p
- hsa-miR-218-1-3p
- hsa-miR-106a-3p
- hsa-miR-370-3p
- hsa-miR-217-5p
- hsa-miR-409-5p
- hsa-miR-4500
- hsa-miR-147b-3p
- hsa-miR-382-5p
- hsa-miR-519d-3p
- hsa-miR-96-5p
- hsa-miR-103a-2-5p
- hsa-miR-450a-1-3p
- hsa-miR-526b-3p
- hsa-miR-582-3p
- hsa-miR-20b-3p
- hsa-miR-18b-5p
- hsa-miR-182-3p
- hsa-miR-299-3p
- hsa-miR-877-3p
- hsa-miR-424-5p
- hsa-miR-503-3p
- hsa-miR-28-3p
- hsa-miR-219a-5p
- hsa-miR-4458
- hsa-miR-330-3p
- hsa-miR-6893-3p
- hsa-miR-485-3p
- hsa-miR-384
- hsa-miR-6884-5p
- hsa-miR-93-3p
- hsa-miR-187-3p
- hsa-miR-490-3p
- hsa-miR-497-3p
